alpha-1,4-glucosidase activity
Candida parapsilosis CDC317, Gene Ontology annotations

Catalysis of the hydrolysis of terminal, non-reducing alpha-(1->4)-linked alpha-D-glucose residues with release of alpha-D-glucose.

Identifier: GO:0004558
Parent terms: is a alpha-glucosidase activity
Aspect: molecular function
Evidence codes: IEA electronic annotation

Genes annotated directly (1):
- CPAR2_400770 (alpha-glucosidase): enables, IEA
